Relations of Homo sapiens PPFIA2 in MSigDB transcription factor motif sets, through Pathway Commons

PPFIA2 has its expression controlled by AHR; CEBPG; EBF2; FOXJ1; GTF2A1; GTF2A2; MEF2A; OR5I1; PAX4; POU2F1; RREB1; SP1; STAT3; TFCP2.